Sulindac Action Pathway
Rattus norvegicus, PathWhiz, Enrichment Map gene sets

Identifier: PW000136
Note: members projected from human orthologs

Genes (25):
Prxl2b, Alox15b, Cyp2e1, Ptgs2, Ptges, Lta4h, Cbr1, Ptgs1, Ptgis, Cyp2b2, Alox12b, Cyp2u1, Ephx2, Alox5, Cyp4f18, Cyp2j4, Cyp4f4, Cyp4f17, Akr1c3, Alox12, Ptgds, Gpx1, Tbxas1, Ltc4s, Alox15
